Gene list: MCART1
Species: Homo sapiens
Database: Enrichr library BioPlex 2017
Set type: proteins that physically interact with the named protein or belong to its complex
Resource: http://bioplex.hms.harvard.edu/

Genes (10):
- SLC2A12 (solute carrier family 2 member 12)
- SLC22A9 (solute carrier family 22 member 9)
- KCNC4 (potassium voltage-gated channel subfamily C member 4)
- SCN2B (sodium voltage-gated channel beta subunit 2)
- BTNL3 (butyrophilin like 3)
- SLC39A5 (solute carrier family 39 member 5)
- SLC39A12 (solute carrier family 39 member 12)
- CD27 (CD27 molecule)
- MRAP2 (melanocortin 2 receptor accessory protein 2)
- FAM234B (family with sequence similarity 234 member B)
